Organism: Homo sapiens
Source: miEAA, miRTarBase mature

microRNAs (5):
hsa-miR-1-3p, hsa-miR-93-3p, hsa-miR-15b-5p, hsa-miR-324-5p, hsa-miR-16-5p

microRNA set: NUP160
